Structure: bladder neck
Species: Mus musculus
Database: Alliance of Genome Resources curated wild-type expression
Description: The bladder neck (TS:22-TS:28) is the narrow open end of the bladder, located between the ureter orifices and the opening of the pelvic urethra. Subdivided into bladder trigone and ventral bladder neck.
Identifier: EMAPA:36078
Parent terms: part of bladder; part of lower urogenital tract
Child terms with annotated genes: bladder trigone (178); ventral bladder neck (179); nerve of bladder neck (3)
Aspect: anatomical structure

Genes expressed here (6):
- Epas1 (endothelial PAS domain protein 1): (TS23, RNA in situ) PMID:22988430
- Elavl4 (ELAV like RNA binding protein 4): (TS25, immunohistochemistry) PMID:25968320
- Gata2 (GATA binding protein 2): (TS22, RNA in situ) PMID:22988430; (TS23, RNA in situ) PMID:22988430
- Tbx4 (T-box 4): (TS23, RNA in situ)
- Hoxa13 (homeobox A13): (TS28, RT-PCR) PMID:10210434
- Hoxd13 (homeobox D13): (TS27, RNA in situ) PMID:7490883; (TS23, RNA in situ) PMID:7490883; 1 more

Further genes annotated to more specific terms (191):
Mef2c, Ecrg4, Ablim1, Trim35, Cbl, Sox18, Kdm4b, Pias1, Otp, Zfp787, Rnf111, Sox2, Smad9, Wdfy2, Dpf3, Trp63, Zfp1, Phox2a, Klhl9, Cers5, Rtn2, Uhrf2, Pcgf3, Zbtb1, Kcnk1,
Zmynd19, Ring1, Pou2af1, Rnf113a1, Rnf112, Zfp28, Sqstm1, Krt13, Ttr, Trim3, Gtf2a1, Th, Dpf1, Mybl2, Dpf2, Brd9, Dcun1d3, Kdm1a, Zfp426, Nr2c1, Kif1b, Six6, Stat3, Krt5, Mnt,
Hoxc9, Ndrg3, Lcor, Hic2, Cops4, Nfkb1, Thbs3, Rlf, Elf2, Hoxd3, Brd3, Krt14, Acta2, Mafg, Hmgb2, Thap7, Ndrg2, Six4, Tcf7, Rnf41, Kif1a, Anxa8, Cic, Qrich1, Nfe2l1,
Nos1, Atf2, Trim47, Ahr, Pknox1, Nr1d1, Znrf1, Zfp467, Hmgxb3, Irf5, Gtf3a, Eea1, Zscan21, Tspan12, Pou3f1, Foxl1, Cdh1, Esrrg, Dsg2, Fos, Zfp90, Tox, Ar, Plekhh1, Hand2,
Zfp445, Hmbox1, Trim2, Srebf2, Zbtb16, Baz2a, Zmynd8, Meis1, Lmo1, Plxna2, Upk3a, Pxn, Trim8, Phf1, Tomm6, Zfp318, Hivep2, Trim68, Rtn4, Tfap2c, Ldb3, Myt1l, Naip2, Ikzf1, Cops3,
Foxk2, Brca1, Aip, Prickle3, Elf3, Cnot7, Trim9, Eif4h, Zfr, Bach1, Six1, Hoxc8, Onecut1, Axin2, Bach2, Prph, Pou6f1, Gata3, Zbtb22, Dnmt1, Tead1, E2f6, Pbrm1, Id1, Bfar,
Satb1, Six2, Ankfy1, Zfp639, Zfp276, Zfp27, Brd2, Rnf44, Sim2, Cux2, Klf17, Ncoa1, Mxd1, Pou2f2, Cops6, Zfp612, Tacc2, Id4, Chd4, Nr3c1, Hand1, Foxa2, Kmt2c, Rxrb, Lztr1,
Trim16, Hivep1, Tjp2, 4930555K19Rik, Zcchc14, Crip2, Phip, Lims2, Rnf14, Pax3, Rnf130, Slc14a1, Mef2d, Mpnd, Cebpa, Deaf1
